# STAT family protein binding

Organism: Gallus gallus
Source: Gene Ontology annotations
Aspect: molecular function
Evidence codes: IEA electronic annotation

Binding to a member of the signal transducers and activators of transcription (STAT) protein family. STATs are, as the name indicates, both signal transducers and transcription factors. STATs are activated by cytokines and some growth factors and thus control important biological processes including cell growth, cell differentiation, apoptosis and immune responses.

Genes annotated directly: enables, IEA (5):
CEBPA DTX3L EP300 PARP9 PTPRT

Identifier: GO:0097677
Synonyms: signal transducers and activators of transcription family protein binding
Parent terms: is a RNA polymerase II-specific DNA-binding transcription factor binding
